Organism: Mus musculus
Source: MSigDB 2026.2.Mm, Reactome pathways

Members (5):
Casp4, Il18, Il1b, Casp3, Gsdmd

Gene set: REACTOME_CASP4_MEDIATED_SUBSTRATE_CLEAVAGE
CASP4-mediated substrate cleavage
Exact source: R-MMU-9960519
